Multiple fibrofolliculomas
Homo sapiens, DisGeNET, all sources

UMLS: C0346010
Class: Disease or Syndrome

Score 0.3 or more (1):
- FLCN (folliculin)

Score 0.1 to 0.3 (1):
MPRIP

Score below 0.1, mostly text-mined (14):
- BHD
- MET (MET proto-oncogene, receptor tyrosine kinase)
- MTOR (mechanistic target of rapamycin kinase)
- CXCR3 (C-X-C motif chemokine receptor 3)
- HIF1A (hypoxia inducible factor 1 subunit alpha)
- KRT7 (keratin 7)
- TSC1 (TSC complex subunit 1)
- TSC2 (TSC complex subunit 2)
- VEGFA (vascular endothelial growth factor A)
- FNIP2 (folliculin interacting protein 2)
- CCM2 (CCM2 scaffold protein)
- SSH2 (slingshot protein phosphatase 2)
- FNIP1 (folliculin interacting protein 1)
- COPD (Pulmonary disease, chronic obstructive, severe early-onset)
